# MAFF

Organism: Homo sapiens
Source: miEAA, miRTarBase mature

microRNAs (17):
hsa-miR-4781-3p, hsa-miR-744-3p, hsa-miR-4430, hsa-miR-4423-5p, hsa-miR-504-3p, hsa-miR-4466, hsa-miR-3135b, hsa-miR-335-5p, hsa-miR-122-5p, hsa-miR-31-3p, hsa-miR-6885-3p, hsa-miR-6501-5p, hsa-miR-143-5p, hsa-miR-675-5p, hsa-miR-6499-3p, hsa-miR-5698, hsa-miR-3652
